# cellular response to nutrient levels

Organism: Rattus norvegicus
Source: Gene Ontology annotations
Aspect: biological process
Evidence codes: IBA biological aspect of ancestor; IDA direct assay; IEA electronic annotation; IEP expression pattern; ISO sequence orthology; ISS sequence or structural similarity

Any process that results in a change in state or activity of a cell (in terms of movement, secretion, enzyme production, gene expression, etc.) as a result of a stimulus reflecting the presence, absence, or concentration of nutrients.

Genes annotated directly (9):
- Icam1 (intercellular adhesion molecule 1): involved in, IEP PMID:20643106
- Il6 (interleukin 6): involved in, IEP PMID:23079940
- Kcnb1 (potassium voltage-gated channel subfamily B member 1): involved in, IDA PMID:19077057
- Kcnj11 (potassium inwardly-rectifying channel, subfamily J, member 11): acts upstream of or within, ISO
- Lcn2 (lipocalin 2): involved in, IEP PMID:17356516
- Prkaa1 (protein kinase AMP-activated catalytic subunit alpha 1): involved in, ISS; IEA; ISO
- Txn2 (thioredoxin 2): involved in, IEP PMID:18578693
- Ucn2 (urocortin 2): involved in, IBA
- Ucn3 (urocortin 3): involved in, IEP PMID:17360501; IBA

Genes annotated directly: involved in, ISO (16):
- Eif4g1 (eukaryotic translation initiation factor 4 gamma 1)
- Ppard (peroxisome proliferator-activated receptor delta)
- Lamtor2 (late endosomal/lysosomal adaptor, MAPK and MTOR activator 2)
- Otud3 (OTU deubiquitinase 3)
- Wdr24 (WD repeat domain 24)
- Lamtor5 (late endosomal/lysosomal adaptor, MAPK and MTOR activator 5)
- Lamtor1 (late endosomal/lysosomal adaptor, MAPK and MTOR activator 1)
- Rraga (Ras-related GTP binding A)
- Rragc (Ras-related GTP binding C)
- Cd68 (Cd68 molecule)
- Rheb (Ras homolog, mTORC1 binding)
- Prkab2 (protein kinase AMP-activated non-catalytic subunit beta 2)
- Ep300 (EP300 lysine acetyltransferase)
- Crebbp (CREB binding lysine acetyltransferase)
- Ulk1 (unc-51 like autophagy activating kinase 1)
- Lamtor1l1 (late endosomal/lysosomal adaptor, MAPK and MTOR activator 1 like 1)

Genes annotated directly: involved in, ISS; ISO (4):
- Sec13 (SEC13, nuclear pore and COPII component)
- Fam107a (family with sequence similarity 107, member A)
- Prkaa2 (protein kinase AMP-activated catalytic subunit alpha 2)
- Mtor (mechanistic target of rapamycin kinase)

Genes annotated directly: involved in, IEA; ISO (9):
Lamtor4, Seh1l, Lamtor3, Mios, Rptor, Wdr59, Prkag3, Prkag1, Prkab1

Further genes annotated to more specific terms (279):
Stk26, Mir125b1, Fzd1, Upp1, Pik3c3, Tsc1, Pak1, Ucp2, Asns, Mcu, Sesn3, Ltc4s, Kics2, Ccl5, Ccne1, Nuak2, Ctnnb1, Rps6kb1, Atxn3, Sp1, Lep, Wdr45b, Myh13, Slc3a2, Wrn,
Bhlha15, Atg7, Eif2ak3, Stk11, Eif2ak2, Ywhaz, Lrrk2, Clec16a, Foxa3, Vdr, Smokwl3, Pak3, Comt, Pld1, Rragd, Col2a1, Slc38a2, Pim1, Pawr, Krt20, Sesn2, Szt2, Acat2, Map3k5, Mmp1,
Fbxo22, Sirt1, Wipi2, Tcf7l2, Dbi, Cdkn2b, Srd5a1, Gdap1, Ehmt2, Becn2, Il15, Wnt4, Slc2a1, Tnc, Slco2b1, Mtr, Vldlr, Nr1h3, Penk, Insr, Max, Kat2b, Trem1, Eif2ak4, Atg5,
Inhba, Pik3c2b, Cdkn1a, Zc3h12a, Rps25, Mir125b2, Chka, Lars1, Nfe2l2, Casr, Sult2a1, Gprin3, Ppara, Tnfrsf11a, Ncoa3, Dlx5, Hrk, Gpr155, Jmy, Srebf1, Brip1, Sar1b, Atg4b, Scd4, Fblim1,
Mapk3, Csnk1a1, Nupr2, Pparg, Ambra1, Gabarapl1, Fos, Prmt1, Hal, Mat2a, Foxo3, Smok, Sphk1, Srebf2, Tp53, Grin2b, Pdia3, Flcn, Tbc1d7, Gcgr, Igf1, Impact, Samtor, Cyp27b1, Fnip1,
Alb, Higd1a, Cadps2, Klf10, Cyp24a1, Mdm2, Dram1, Kptn, Vps41, Plin3, Bglap, Jun, Gba1, Pck1, Eif2s1, Fzd7, Elapor1, Pik3c2a, Tnrc6a, Itfg2, Akr1c3, Sik2, Atf4, Sfrp1, Acp5,
Ctsl, Map1lc3b, Foxo1, Wipi1, Rrp8, Pcsk9, Prkd1, Mfsd2a, Slc39a5, Sh3glb1, Rragb, Mtmr3, Runx2, Prkcd, Adamts1, Cyp11b2, Lpl, Micu1, Xbp1, Cdon, Prdm4, Dnajc15, Pdk2, Mitf, Suv39h1,
Castor1, Atg14, Hspa5, Fas, Axin1, Mybbp1a, Ppp1r15a, Map1lc3a, Rpl17, Slc39a4, Ttc5, Fgf23, Ptn, Nprl3, Pak5, Yme1l1, Gas6, Postn, Stk24, Nprl2, Mlx, Myod1, Folr1, Kat5, Dsc2,
Rnf167, Col1a1, Wdr45, Tnks, Fxn, Prkag2, Tbl2, Pick1, Pmaip1, Ywhag, Acvr2a, Psenen, Slc38a3, Tulp3, Ctsk, Sp7, Pik3r4, Inhbb, Gck, Zfyve1, Atf3, LOC134479845, Plin2, Sar1a, Tsc2,
Fads1, Ltbp1, Slc7a5, Slc34a1, LOC100911229, Cav1, Ripor1, Phex, LOC134484162, Tfeb, Wnt2b, Ppm1d, Folr2, Fzd2, Atp2b1, Lamp2, Fes, Oaz1, Mlxipl, Pdk4, Hnrnpl, Atf2, Mapk8, Depdc5, Prkch,
Gabarapl2, Gcn1, Sesn1, Gas2l1, Gabarap, Pak4, Mapk1, Bmpr2, Ncoa1, Srf, Itgb1, Trim32, Kdm6a, Eln, Ogt, Cartpt, Becn1, Rnase4, Hnrnpa1, Bcl2, Igf1r, Hfe, Wnt9b, Pak2, Nos2,
Rnf152, Smokwl5, Hmox1, Glul

Identifier: GO:0031669
Parent terms: is a response to nutrient levels; is a cellular response to stimulus
Child terms with annotated genes: cellular response to starvation (220); cellular response to nutrient (78); cellular response to nitrogen levels (10); cellular response to oxygen-glucose deprivation (7)
